Set: ARNT human tf ARCHS4 coexpression
Species: Homo sapiens
Database: Enrichr library ARCHS4 TFs Coexp
Set type: genes whose expression correlates most with the named gene across public RNA-seq samples
Resource: http://amp.pharm.mssm.edu/archs4

Genes (299):
ABCA6 ABCA8 AC006195.2 AC023491.2 ACADM ADAMTSL4 ADAR ADGRE2 AFF1 AGO3 AGPS AIRE AK3 AKAP13 ALPK1 ANGPT1 ANKRD28 ANO6 ANXA6 ANXA7 ARL6IP5 ASAH1 ATE1 ATF7 ATP11B
ATP2B4 ATP7A ATP8B2 BLTP1 BTG2 C1S CA13 CALCOCO1 CALCOCO2 CAPZA1 CARD8 CAT CCDC69 CD300LF CD46 CD84 CFH CH17-262O2.1 CLIC2 CMAHP COPA COQ8A CPNE8 CREB3L2 CRISPLD2
CSDE1 CTB-47B8.5 CTDSP2 CTSO DAB2 DAZAP2 DCAF6 DCAF8 DCP1B DDX5 DENND4A DENND4C DMD DMXL1 DOCK11 DOCK2 DOCK8 DPYD DTX3L EDEM1 EDEM3 EEF1A1P20 EIF4A2P1 EIF4B ERN1
EXOC3L4 F8 FAM106A FAXDC2 FBXL3 FCHO2 FKBP5 FKBP9 FNIP1 FOS FRG1BP FRY FYCO1 GBE1 GFI1B GIMAP6 GIT2 GOLIM4 GPBP1L1 H6PD HBP1 HCG4B HEATR5B HELZ HERC1
HIF1AN HIPK1 HLA-E HOXA10 HSDL2 HTR1F IGF2R IGHEP2 IL15 IL1R1 IL26 IL27RA IL6ST IL7R IL9RP3 INPP5D IQGAP1 IQGAP2 IRAK3 IRAK4 ITSN2 JAK1 KANSL3 KAT2B KAT6A
KDM2A KIF13A KLHL24 KRTAP12-3 LAMP2 LIMS1 LNPEP LRBA LY9 LYN MAN1A1 MAP3K1 MAP3K2 MAP3K4 MARCHF2 MARF1 MAT2B MBNL1 MCTP2 MDM4 MED13 MED13L MEIS1 MFSD1 MIA3
MIER1 MOB3C MORC3 MPP1 MSRB3 MTHFR MTMR12 N4BP2L2 NBPF3 NBR1 NCKAP1L NCOA3 NCOA4 NFAT5 NIBAN1 NINJ2 NOTCH2 NPM1P23 NR3C1 NT5C2 NTAN1 OGT OTUD7B OTULIN PARVB
PBXIP1 PCMTD1 PDCD4 PDGFD PHKG1 PHTF2 PI4KB PICALM PIP5K1A PITRM1 PLEKHA2 PNPO POC1B-GALNT4 POLH PPIL3 PPP2R5A PRKAA1 PRKAG1 PRXL2C PSMD5 PTGS1 PTPRJ RASSF3 RBL2 RBM39
RBM6 RNF115 RNF169 RP11-188C12.2 RP11-201O14.1 RP11-212D19.4 RP11-295P9.2 RP11-325E14.5 RP11-390G14.1 RP11-461G12.2 RP11-705C15.2 RP4-576H24.2 RP6-218J18.2 RPL3P12 RREB1 RUFY1 RXRA SEC22B SESN1 SETDB1 SH3BGRL SKAP2 SLC12A6 SLC35D1 SLC40A1
SLC8A3 SLMAP SMARCA2 SMG1 SOAT1 SOS2 SP100 SPATA25 SPDYE3 SPG11 SPOP SPOPL SPTLC2 SSBP2 SSH2 ST3GAL1 STARD8 STAT2 STAT6 STIM1 STOM STX7 STXBP3 SVIL SYK
SYNE3 SYTL4 TAB2 TAB3 TACC1 TGFBR3 TGOLN2 THUMPD1 TLN1 TMED5 TMEM140 TMEM50B TMEM71 TMPPE TNS1 TOR1AIP1 TOR1AIP2 TPP1 TRA2A TRAV25 TRBV2 TRDV2 TSC22D3 TTC21B TXNIP
UBA7 UBAP2L UBR2 UBR3 USP24 USP32 UVSSA VAV1 VPS13B VPS13D VWA8 WASH5P WDR26 WIPF1 WNK1 WWP1 YPEL2 ZBTB16 ZBTB5 ZC3H11A ZC3H14 ZFP36L2 ZGPAT ZZEF1
